Set: Complicated Pneumoconiosis
Species: Homo sapiens
Database: Harmonizome dataset DisGeNET Gene-Disease Associations
Link: https://www.disgenet.org/browser/0/1/0/C0340170
Set type: disease
Association: gene-disease associations curated from genetic association studies
Measurement: genetic association by data aggregation from genome-wide association and other genetic association studies

Genes (13):
VEGFA, MBL2, GSTT1, IL6, APC, PLAU, TNF, IL1B, GSTP1, IL1A, ICAM1, SLCO6A1, GSTK1
